# SUZ12-18692474-MESC-mouse

Organism: Mus musculus (genes given as human orthologs)
Source: Harmonizome dataset ChEA Transcription Factor Binding Site Profiles
Set type: transcription factor binding site profile
Association: gene-transcription factor binding site profile associations from low-throughput or high-throughput transcription factor functional studies
Measurement: association by data aggregation

Genes (1833):
TBXAS1, AK5, GALR1, LRRC7, NHLH2, SLIT2, KCNK9, INSM2, LTK, HECW2, GRIN2A, PELI2, LEPR, ADAMTS5, HOXB5, FGF13, SPSB4, NKX3-2, SV2B, CA2, PRKG1, SCN5A, MAB21L1, ELFN1, ATP7B,
TRIM36, TBXT, SHISA2, ST3GAL6, OLIG1, TMEM179, SERTAD4, PCDHGA3, SOX8, EMILIN3, DNAJA4, SLC7A8, DLX2, SOX4, COL13A1, DMRTA1, HOXD11, BARHL2, EMX2, PITX3, RBM43, KCNK3, LRRK1, ST8SIA5, PRKCQ,
QRFPR, RBM24, DYSF, EDNRB, PDE3A, MCC, SRP9, CEBPA, KCNK10, SLC6A1, MN1, FOXP2, MFAP3L, SEMA7A, PRKCH, CRYM, SLC24A3, NALF2, MYO16, RGS20, INSRR, DPP6, VAX1, PCDHGB1, RASSF10,
NTF3, AMIGO1, CAVIN1, PCSK9, NFE2L3, FOXC2, CNNM2, SRD5A2, GALNT18, NEURL1, DMRT2, HECW1, PAPOLB, FAM217B, HOXB2, GRM7, PCDH8, HMGA2, AMER2, TBX21, RASL10A, CCDC9B, HR, CCDC177, PTGDR,
NAV1, HOXC10, GOLIM4, TRIM2, FOXC1, EXTL1, ZFPM2, DOC2B, SOD3, SMPD3, NDN, ARID3C, ST8SIA1, SHOX2, CHGA, PFDN4, ARG2, AREG, OSMR, SPOCK2, LHX8, SOWAHA, PRKCA, PODN, SEMA3F,
TMEFF2, SIM2, GP1BB, SP5, CORO2A, FLT1, LHFPL6, NEUROG2, DIO3, SLC30A2, MLF1, EPHA3, TPM1, VAMP5, LORICRIN, NTSR1, CHRNA3, KCNA3, FOXI2, METRNL, SOX6, GAS6, NTN4, NPAS3, SYT10,
PLPP4, ADAM33, EVX2, TIAM2, TOX, INSYN1, CLDN5, UNC5C, CDH6, VAT1L, ATP2A3, LATS2, COMP, WT1, POPDC3, HOXD1, KCNMB4, ZAR1, NKX2-4, FOXF2, MTSS1, PKIB, CTIF, NSD2, SMAD6,
MYCL, SIAH2, RGMA, OSBPL6, CA11, SCNN1G, MRAS, NPR2, COL27A1, HMCN1, HOXA1, LRFN2, SLC6A20, PRRX1, MDFI, SLC7A2, P3H2, NXPH2, EFNB2, IHH, ABTB3, CDX2, PAG1, SYT6, GRIN1,
NNAT, PLLP, HOXD12, GABRG3, ELFN2, KCNK12, SNCAIP, THPO, BARX2, GPC6, SAMD5, GFRA3, B3GAT2, SMARCA2, CHSY3, TIFA, ZNF436, ROR2, PLXNA2, SPATS2L, PAX6, AVPR1A, TFAP2B, IRF8, HTR1B,
PFKFB3, TFAP2E, SSTR2, DNAH11, PRKCB, ADAMTS15, ST8SIA2, CA12, TAP1, ZMYND15, DSCAML1, PEX2, PTP4A3, ZMIZ1, CLGN, GRID1, PLAAT1, BARHL1, PTPRE, OVOL1, ATXN1, UNCX, FBN2, ADCY5, NKX2-3,
GFI1, PRKCE, TRAF4, HCN4, SEMA6A, ALOX15, TBR1, ALG11, NPTX2, DMRT1, FOXQ1, PARP8, NLGN1, LRRTM3, NOS1, JDP2, ENPP1, PLK5, PLXNA4, LARP6, HS3ST3A1, ACOT12, ADAM12, C1orf115, RASGRF2,
GKAP1, SYT12, CHST9, HSF4, TNFRSF8, HES2, PGCKA1, SSTR1, HIVEP2, WNT11, BCL6B, CGNL1, MECOM, TACSTD2, GREM1, GRM5, RAB31, NKD1, HAND1, RTL3, SLCO5A1, PLPPR5, PCSK1, KSR1, BFSP1,
NLRP6, ADAMTS2, RAB20, TFAP2A, SLC13A5, AMN, GALNT14, CNPPD1, ST6GALNAC5, GLRB, RRAD, STOX2, NAGS, DLK2, SIX1, CD14, ABHD3, SOX3, IKZF1, GRM8, SLC4A4, GYG1, SPOCK3, SLC32A1, ZNF786,
EDIL3, HMX3, CHRM3, SATB2, ASPNAT, LYN, STC2, DBX2, KCNG3, NBL1, SH3PXD2B, PRSS23, TUB, CLSTN2, PCDHGA9, RAB3B, RYR2, SSTR4, NR4A3, GNAL, ZBTB7C, CORIN, KCNMA1, POU3F1, GUCY2EP,
ITGA7, CHRDL2, GLIS3, PCDHB14, NPPC, PON2, PDE3B, HEYL, SRMS, CIDEA, IRX4, TMEM215, STK32C, PAX1, RNF152, AEBP1, ITGA11, NPY5R, GDPD1, NEUROG1, SYNJ2, ZNF25, PTPRO, TBX5, FGF14,
CWH43, KIF1A, NKD2, WRAP73, HOXA13, TFAP2D, FLRT2, ADGRG6, PDE8B, BMP4, OPRD1, HTR1D, CHGB, CAMKK2, MDGA1, HS3ST6, PRKG2, PCDHGA8, PCDH7, LONRF3, PAX3, GEM, EPHX3, LMO1, DKK2,
DIRAS2, IRS4, OSBP2, TBX3, ASCL1, MAP3K21, PRTG, HOXD9, TNRC18, CCDC184, NOL4, NGFR, TRIB2, ANKS6, CDX4, VAV1, MSC, ALK, VSIR, NOG, MATN4, SGPP2, SLC16A12, SP9, FOXF1,
ESX1, CAPN2, FST, CDK14, CABP7, BHLHE41, NEUROG3, KCNA2, CCAR1, VAV3, THRB, COX15, TSPAN18, GHSR, INHBB, IL10RA, WNT3A, PDE10A, LPL, SCARA3, CBX8, TMOD1, CDX1, CPLX2, DCLK1,
ITPKB, DLX1, JUN, FGF5, HOXC5, GNG4, SLC44A5, GNAI1, SOX11, RIPK3, GDF10, ADORA2B, ATP8B1, JAM3, DPYSL4, PCGF5, NR2F1, FZD3, CA4, VGLL2, PPP1R16B, ZDHHC22, EMX1, NEBL, HHIPL1,
SCARF2, BOLL, HOXC12, TDRD6, ADRA2A, PRR5L, SGCD, UNC5A, RSPO4, LIMCH1, PCSK2, AR, FRAT1, GSX1, CPED1, OSR1, RIN3, SUSD3, ADORA1, STXBP6, PHF19, MAP6, GAB1, MRC2, KCNC1,
KCTD1, CITED4, GABBR2, SMOC2, ZFYVE28, EFHD1, TWIST2, PCDH1, UCN, ANK1, CYP24A1, FOXB1, PRDM8, DUSP2, LRRTM1, COL25A1, SLC5A1, PTPRM, KY, PRSS50, CDH4, EYA4, VEZT, ABCB4, ZBTB7B,
GRID2IP, KCNJ6, CYP26A1, HOXC9, JPH1, GRIA2, MAL, FOXD4, ACE, TMEM158, NTNG1, KLHDC8A, VSTM2B, CNTLN, TMEM132D, SEPTIN3, SALL3, RASL11A, NFIL3, NPR1, VAX2, ST6GAL2, EPHA10, KLHL40, LMX1B,
LRRN2, NPY, SEMA3C, IRX1, COCH, DKK1, HHAT, SAMD14, EN1, WNT7B, PHF24, ADARB2, CHN2, TFAP2C, BRINP1, PROX1, CILP2, DTNA, OR10C1, JAM2, PKDCC, EGR3, DUSP26, KCNK15, PPM1E,
NRCAM, SCN4B, CAMK4, COL15A1, MAFA, PXDC1, ROR1, RUNX1T1, EPOR, KIRREL3, SOX18, CSPG5, CD109, GPR88, ANO5, ARHGAP31, FBXL7, HOXB9, CDH22, HIVEP3, FHL2, NKX1-2, RUFY4, RNF150, GJA3,
RASGRF1, CUEDC1, PPP1R14C, PTPRU, PCDHGB7, RAX, FERMT1, PRR16, GPR26, FRMD4B, SLC18A3, ZNF385B, TRHDE, ELOVL4, ITPR2, GLDN, GLIS1, IRX2, S1PR5, NEFH, SFXN1, PAX2, SYPL2, GRIP1, ITGA1,
GSN, POU6F1, PAX9, MDGA2, FGF16, PTGER4, CDH13, FARP1, PCDH17, TMEM163, KCNC4, UGT8, HS3ST3B1, ADAMTS3, NR4A2, PLS1, HOXB1, SKIDA1, ID1, DAB1, CACNA2D3, ONECUT2, HUNK, ZHX2, KCNF1,
RASGRP1, VIPR2, EFNA3, IRX3, LIN7A, PKP1, FAM78A, HOXA2, SNX22, PCDHGB4, RTL4, RTN1, RSPO2, PARD3B, VWA2, GABRD, NEFM, NTN1, SYNE2, SLC6A17, SOWAHD, TSPAN2, CH25H, PRICKLE2, ADRA1D,
AMER3, POU3F4, ATOH1, DSCAM, PCDHA12, ATP2B2, LHX9, VASH2, CSF1, HS3ST2, DUOXA1, CITED1, TMEM200A, ST3GAL1, PLEKHH2, CCKBR, DNAJC6, ADRA2C, EYA1, ARX, FAM181B, GRIK3, LRFN5, BMP2, SOX21,
CELF4, HTRA1, TGFBI, GDF7, SLC16A14, LGR5, NFASC, TMPRSS2, EGR2, CUTC, OSR2, NKX2-5, TRIL, FOXB2, RIPK4, PACSIN1, NFIB, GRHL2, CACNG2, FGF3, CLU, PEAR1, CACNA2D1, PHOSPHO1, FAM171B,
COL4A1, KCNS3, LYPD6B, PODXL, NXPH1, BARX1, CBLN4, TNFRSF21, CRLF1, SIDT1, SLC7A10, CRMP1, NEGR1, CPEB1, POU4F1, ZBTB46, FOXA1, ISL2, SGCZ, SLIT3, BMP6, NIPAL2, HS6ST3, DES, TENM4,
CAMK2B, GRM6, FXYD7, HDGFL3, ZBTB16, RERG, EPHA4, UBXN2A, SATB1, PHLDB2, KCNK4, MOXD1, OXT, RGS6, TSPAN11, FOXL1, LANCL3, PITPNM3, MEIS1, DRAM1, CHST11, HLX, LGALS3, KCNT1, SLC35F4,
NFIA, NKAIN3, PTGER3, SOBP, RASD1, SLC4A2, ZNRF4, RTN4RL1, SOX9, TSPAN12, FRMD3, DMRT3, DOK1, GPC5, GRB14, PBX3, LBX1, RXRG, MESP1, BDNF, EEF2K, SMARCD3, LFNG, LRTM2, PLPPR1,
FLNC, TIGD5, SLC26A4, DLGAP1, LHX2, MCTP1, LRRK2, WNT5B, NOTUM, ZFPM1, SLITRK5, KCNC2, HRK, DLGAP2, POU3F3, UBE3D, TGFA, KIAA1549L, PTX3, SNCB, CAV1, ADAMTS8, APLN, VASH1, UNC5D,
CARTPT, CHST5, ZNF800, EEF1A2, GFPT1, HES7, SNTG1, SHISA3, FBLN7, RAB6B, HTR6, CRHR2, PLAAT5, BCL2, MFSD2A, CNTNAP1, LAMA4, PCDHGA12, DNAJB3P, MCIDAS, LBX2, GRIN2B, ADCYAP1R1, PYGO1, ATP12A,
PTHLH, SEMA3D, HAS3, FGD6, NKX2-8, TACR1, LTBP2, SIX2, HS3ST1, CREB5, CAMK2N1, WNT2, NPHS2, RUBCNL, PRDM16, OAF, VWC2, HOXC11, ADARB1, MIXL1, PRKAR2A, THSD7B, GPR12, KIF26B, PLEKHG6,
ARHGEF26, DOK6, OCLN, PLD5, DBNDD2, EFR3B, RNF220, ADGRA2, MYRIP, SLC9A2, PREX2, PCDHA11, ELMOD1, GRIK4, GRIA3, NOL3, HOXA11, KCNQ5, CRTC3, ADRA2B, CBX1, HOXA5, ADGRL4, NTSR2, GABRA4,
FIBCD1, CHSY1, PAQR9, BSX, ERBB2, BMP1, PPL, DPP10, ACVRL1, CNNM1, CACNB2, DMBX1, HNF1B, IGFBP5, SLC9A3, PPM1H, KIF26A, PAPPA, SEZ6L, CYP1B1, MAP6D1, BMP8A, CPLX1, GPR156, ARPP21,
SEZ6, ADAMTS7, ABCG4, DOCK8, VIPR1, REEP1, GDPD5, PROKR2, ADAMTS20, OTX1, EGFR, OXTR, TMOD2, OLFM2, MAPT, STRIP2, BCAN, ZEB2, MNX1, GSX2, TP73, NES, CACNA1I, EBF4, COL12A1,
UNC5B, DLX4, FUT4, PRKAR1B, SLC5A5, PCDHAC2, RGS7BP, DPYSL5, WNT16, ZIC4, PTF1A, SLITRK3, WNT1, F2R, WSCD2, CAVIN3, KCNJ3, PLXND1, UHRF2, LRRC75B, P2RX5, SLITRK1, TRPV4, FLT4, CBLN1,
CASR, GDNF, PSD, AJAP1, PENK, HMX2, PCDHGB6, SFMBT1, ATP10A, TBC1D9, CGAS, CD24, SLIT1, FGF20, MFHAS1, PPFIA2, ACHE, CACNA1D, PLCXD3, IL20RA, GABRA2, TBX20, EBF3, LBH, TRPC6,
UBASH3B, EPHA8, GIPC3, MAPRE2, SLC18A2, DBX1, APP, MEOX2, NGB, ANTXR2, FAM110C, EVX1, SHH, KCNE3, RIPPLY2, GAD2, NRN1, SHISA6, CALN1, TCAM1P, ST8SIA4, ATF3, DUOX2, GPR101, SNAP91,
VSX2, SFMBT2, HTR5BP, FRAS1, PRDM13, RARB, DLL4, KITLG, PROK2, DOK5, RHOBTB1, PPP1R1B, IL6R, HSD17B1, CPNE7, PPP2R2B, EBF2, CRABP1, SLC41A2, CPNE4, CDKN1C, WNT10A, DPP4, GCGR, FEZF2,
AQP5, COLGALT2, HOXB7, HLF, TBX4, CACHD1, LRP2, TSHR, RAMP2, FZD10, PDZRN3, RASSF5, HSPA2, SDK2, GABRA5, PCDHA3, ID4, CDH2, NDNF, BMPER, BIK, ADCY7, CCDC185, NPAS2, FOXA2,
IGFBPL1, CNR1, CADPS2, BACH2, MESP2, GDF6, SHTN1, NEUROD2, CLDN23, RORB, REM1, PAM, BICC1, SYT2, NPTXR, ASCL2, PCDHAC1, GRID2, ADRA1A, LRBA, FZD1, SVEP1, DLX3, HLA-A, PTPN5,
FAM131B, TRMT9B, OPCML, FRZB, NRG3, KRT18, SOX13, GPR37, ADM, DCDC2, GBX2, FHDC1, GPR176, PRR15, PDX1, DRD5, EMILIN2, GRIK1, OBI1, MAPK8IP2, RSPO1, PRDM14, TLL2, PIGZ, CRYBA2,
CDH11, GATA2, SLC60A1, FSTL4, CAMKK1, TRIM62, HOXA6, DLX6, BACE2, DCLK2, MPPED1, CBX4, PIK3AP1, EN2, SLC30A10, ZNF804A, TLX2, GRB10, C1QL4, NAB1, NKX2-1, SIX6, ITGB4, SGPP1, TESC,
PRR18, ZNF536, LHX5, PRKAG2, HTRA3, ASIC2, COMMD3, HTR7, NOL4L, ABTB2, EFEMP1, CXCL12, ARHGAP10, SLC35D3, CD83, COL2A1, RREB1, OTP, CBLN2, DGKG, HOXB4, IFFO2, DISC1, PRLHR, LHX3,
KANK4, CAMK2D, ADCY8, COL19A1, SLC24A2, NRP2, NPY1R, PLAGL1, SGK1, CADM2, CHST8, RBP4, LYPD1, GFRA4, SIX3, IRF2, UBE2J1, SLC25A21, LY6H, LHX4, LEF1, HTR1A, CHRD, FOXD2, ST7,
CTTNBP2, RASEF, PTPN13, LHFPL2, COL14A1, COLEC12, FGF18, LOX, KCNJ4, ZHX1, ID3, ADAM23, PDE4A, COL26A1, RGL3, FZD4, PHACTR3, SLC16A9, HOXA3, SERTM1, CACNA1E, HOXB3, CALB1, PPP1R3D, ACVR1C,
GADD45G, KCNK2, HOPX, TNXB, CYP4V2, ITPRIPL2, PCDHGB5, FAT4, SLC30A3, ITGA8, ZIC2, LHFPL3, SKOR1, ECEL1, NKX2-2, TGFB2, RGS7, CA7, ADD2, HEG1, SEMA6D, B3GAT1, FBN1, KCNH7, FOSL1,
HOXB6, FAM78B, NEFL, HOXA7, NAV2, SPON1, EGFLAM, POPDC1, TOP6BL, TPPP, TRIM47, PSD2, GRAMD1B, BMP8B, IGF2R, PWWP2B, NSG1, HOXB13, EGR4, CD70, SYNM, BOC, NPFFR2, CYGB, FGF12,
MEGF11, HOXA9, LMO2, UNG, IRX5, LAMP5, POU3F2, EDN1, DLL1, EVA1C, DRD2, ESAM, CHRNA5, KAZALD1, PDGFRA, LRAT, DPF3, MGLL, CACNG3, KCNK13, HIC1, DNAJC22, CHRNA4, CTNND2, CHST15,
NTRK3, IGFBP4, SLCO2A1, BHLHE22, SOX7, ALDH1A2, SLC35F1, IQSEC3, TMEM151A, KCNJ8, TLL1, NELL2, GMNC, HOXC6, PPP3CC, TRPC1, GRIK2, WNT2B, RUNX1, C1QL3, NRIP3, NELL1, LHX1, DRGX, AMIGO2,
TBC1D1, SPOCK1, SLCO3A1, TIPE3, NTRK2, MMP17, SORCS3, MID2, FBP1, TWIST1, FLI1, CFAP263, ZNF503, SGK3, PAX7, PRPH, CLIC6, MSX2, TBX18, C12orf56, HOXD3, RASSF2, POU4F3, TGFBR3, ADORA2A,
NECAB2, TMEM59L, PKNOX2, ZNF467, SLC22A3, GFRA2, TLX1, SP8, P2RY2, EPHB1, ARHGAP6, B4GALNT2, OLIG2, INSM1, SNPH, LPAR3, CACNB4, HOXD8, RUNX2, PLCL2, CLVS2, TAC1, ALX3, PHLDA2, HTR1F,
SAMD4A, TGFBR1, ALX4, WLS, COL4A2, EDARADD, TRPC3, MAF, CDKN2C, PARVA, SH3RF3, RFTN1, FAM184A, PCDH10, RPRM, CSGALNACT1, KCTD8, GJB2, PALM2AKAP2, KDR, PITX1, CDH8, PRSS12, LMX1A, DMRTA2,
MMP28, PCDHGA7, GATA5, NPAS4, BRSK2, GATA6, CRHR1, PCDHGA5, FGFR3, DACH1, HOXC4, TTC34, SPECC1, SPHK1, LAD1, CALHM6, CACNA1G, NTM, IGDCC3, HS6ST2, CD302, ADCY1, ADGRL3, FEV, GP5,
TBX2, LRRC8C, KCNA6, HOXA10, STK39, NPAS1, HOXD13, GPR83, RET, KCNH5, SH2B2, PDE8A, GPR150, BMP3, MAB21L2, RTKN, VRTN, PSMB9, ST8SIA6, TMEM229A, SLC6A2, EPAS1, SCG3, FBXO32, POU4F2,
HAS1, MYPOP, FOXE3, STAC, CAMK1D, HSF5, JAZF1, NR2F2, UNC13B, PCDHGA10, MKX, CHDH, GPR50, NPNT, SOX1, HOMER2, PRMT8, CXCL14, TMEM132E, GLRA1, EPHA5, HCRTR2, AP1B1, NEURL1B, GRIN2C,
TACC1, ZFHX4, GALNT17, PTGS2, RHCG, CCK, B3GALT5, ERBB4, SLC8A3, RASGEF1C, ALDH1A3, IL17RB, CPD, WNT4, ONECUT3, SOWAHB, IRF4, HOXB8, APBA2, TNFRSF19, TLX3, IRX6, SFRP1, HOXC13, RGS10,
TNFRSF11A, RORA, EBF1, GSC, TMEM114, KCNN1, NKX6-2, DLX5, PAK5, PDE4DIP, FOXD1, AGAP2, CREG2, CCDC3, SLC10A4, FSD1L, CLMP, ADAMTS1, SNAI2, FOXE1, ADRB1, PDLIM2, ISLR2, PARP12, HS3ST5,
BCL11B, SYN2, KCND3, CACNA1C, GPAT3, ANKRD34B, IGF2, LRP1B, TRNP1, EFNA5, ASTN2, CDK5R2, GRP, PTPRT, MLLT3, SBSPON, MSX1, GRM1, RFX6, SLC17A6, LRATD1, SLC6A5, PCDHA5, SEMA5B, ADGRB2,
TRPC4, XKR4, DRD4, FGF8, PCDHGA4, SCUBE2, SHC3, NDRG1, RELN, CHST2, GJB6, HHIP, TBX1, PRM1, HPGD, ZIC1, CX3CL1, C9orf50, IGSF21, SLC30A4, RIPPLY3, CCDC88A, GDA, CCND2, MEF2C,
BMP7, PLEKHO1, MAST1, GJA9, DAZAP1, PACSIN3, RGL1, FOXD3, OTOP1, CACNB3, CPNE5, PITX2, LYZL4, GFRA1, VOPP1, LIPG, RNF130, VSX1, CCR9, ROBO2, GATM, RHBDL3, ADRA1B, RAB32, HOXA4,
LGI3, HMX1, CRY1, MMP15, DUOXA2, ARSB, WNK4, PRDM6, SLC6A4, PTPRZ1, FJX1, IER5, PLXNC1, EOMES, KCNIP1, TMEM178A, CABLES1, BHLHA9, EPHA6, ZC3HAV1, FGF2, TGFB1, HMGN3, SLC1A1, ANKRD63,
AJM1, SCRT1, FFAR4, ST8SIA3, SLC12A5, NDRG4, KCND2, PROSER2, PTH1R, HIPK2, TICAM2, KLRG2, FLT3, HCRTR1, MAFB, GATA3, GPM6B, ALCAM, FOXL2, PROM2, C3orf70, RXFP3, LOXL4, SALL2, KLHL14,
ELAPOR2, DLK1, SEL1L3, LEMD1, FGF9, FRMD4A, PLPPR4, ADGRB1, UST, SLC24A4, PAX8, GPRC5C, FZD6, KL, C1QTNF4, ANKRD33B, PLEK2, GALNT16, DDAH1, P2RY1, WNT7A, KCNV1, ZNF316, BRINP3, KCNS1,
IRS1, HPSE, TNFAIP2, EEF1D, SYNDIG1, ONECUT1, DOCK3, NR2E1, FOXG1, ITPKA, TOX3, CDKN2A, TEC, HTR2C, NT5E, EID1, NKX6-1, NRP1, CUX1, DGKI, SLC1A2, TAL1, HAND2, BCL11A, RHOJ,
VCAN, ABCA1, LHX6, SLC34A2, FGF19, GBX1, HELT, NFIX, WNT10B, HES5, OLIG3, ATP6V1C2, DUSP8, SOX17, ZDHHC14, RSPO3, SHISAL2B, CATSPERZ, TCF21, HTRA4, SLC2A13, GALNT3, ISL1, DIPK1C, CADPS,
ZNF711, IRF5, PTGER2, ABHD15, CDC42EP3, GATA4, HOXC8, GABRA1, KCNA1, RTN4RL2, NGEF, GRM3, TBX15, IL15RA, NR5A1, COBLL1, NFATC2, LUZP2, TGFBR2, CNTN4, KBTBD12, SERINC2, IGFBP6, NRXN2, MGARP,
GNA14, KCNQ4, PROM1, BHLHE23, SIM1, GAD1, PGR, PLCG2, ARID5A, POGK, CPNE2, BMI1, ATG9B, MMP16, NETO1, RPRML, FZD2, WNT9A, ESR2, STAP2, WNT9B, CSMD1, STAC2, CRHBP, ADAMTS19,
PCDH18, CNIH3, RALYL, ARSI, WNT5A, SHE, HOXD10, AARD, EVA1A, PPM1L, CXCR4, ATOH8, WNT3, TMTC1, EDN3, STBD1, NPR3, PPP2R2C, ATP11A, CXCL16, VGF, ARHGEF7, DTX1, NPTX1, MAP3K5,
PCDH11X, CMTM8, PAX5, C1QL1, KCNH3, WNT6, FAM53B, TLCD4, GNAS, BNC1, CALCR, PHOX2B, VLDLR, HAPLN4, IKZF3, NFATC1, OTX2, C11orf87, SNTB1, SFRP5, KLHL1, CXXC4, RFX4, NT5C1A, TMEM121B,
CCBE1, ADAMTS18, PCDHGA11, CACNG4, NXPH4, C1QL2, PKDREJ, PRICKLE1

Study: PMID:18692474
